# MP_REDUCED_NMDA_MEDIATED_SYNAPTIC_CURRENTS

Organism: Mus musculus
Source: MSigDB 2026.2.Mm, Mammalian Phenotype Ontology

reduction in the measured amplitude, current density or duration of response to stimulation of NMDA receptors

Members (8):
Grin2a, Kif17, Sardh, Kif3b, Fosb, Shank3, Dapk1, Fabp7

Exact source: MP:0001902
